Set: CCDC94
Species: Homo sapiens
Database: Enrichr library BioPlex 2017
Set type: proteins that physically interact with the named protein or belong to its complex
Resource: http://bioplex.hms.harvard.edu/

Genes (25):
- AQR (aquarius intron-binding spliceosomal factor)
- BCAS2 (BCAS2 pre-mRNA processing factor)
- CALML3 (calmodulin like 3)
- CALML5 (calmodulin like 5)
- CCDC12 (coiled-coil domain containing 12)
- CDC5L (cell division cycle 5 like)
- CRNKL1 (crooked neck pre-mRNA splicing factor 1)
- DHX35 (DEAH-box helicase 35)
- DIS3 (DIS3 exosome endoribonuclease and 3'-5' exoribonuclease)
- GPATCH1 (G-patch domain containing 1)
- HIF1AN (hypoxia inducible factor 1 subunit alpha inhibitor)
- ISY1 (ISY1 spliceosome associated protein)
- NPDC1 (neural proliferation, differentiation and control 1)
- OR7C1 (olfactory receptor family 7 subfamily C member 1)
- PLRG1 (pleiotropic regulator 1)
- PPIE (peptidylprolyl isomerase E)
- PRPF19 (pre-mRNA processing factor 19)
- SEC13 (SEC13 homolog, nuclear pore and COPII component)
- SERPINB4 (serpin family B member 4)
- SETMAR (SET and mariner transposase domain methyltransferase)
- SYF2 (SYF2 pre-mRNA splicing factor)
- TRIM62 (tripartite motif containing 62)
- TYMP (thymidine phosphorylase)
- WDR83 (WD repeat domain 83)
- XAB2 (XPA binding protein 2)
